Gene list: TG(20:2n6/18:4(6Z,9Z,12Z,15Z)/22:5(7Z,10Z,13Z,16Z,19Z))
Species: Homo sapiens
Database: Harmonizome dataset HMDB Metabolites of Enzymes
Link: http://www.hmdb.ca/metabolites/HMDB53586
Set type: metabolite
Association: protein-metabolite associations by manual literature curation
Measurement: association by literature curation

Genes (34):
CD36, LIPC, PNLIPRP1, MOGAT1, MOGAT3, LIPA, SLC27A1, APOB, LIPG, LIPE, APOC3, DGAT2, MGLL, P4HB, MOGAT2, CPT1A, CPT1B, PLB1, DGAT1, PNLIPRP2, MTTP, APOE, PNPLA4, CETP, PNPLA3,
CPT2, CEL, LPL, APOA4, CES1, APOA1, PNLIP, LIPF, APOA5
